TDRD3 (Homo sapiens): relations recorded in curated interaction databases

TDRD3 interacts with AGO1 (BioGRID) [PMID 29395067]; AGO2 (BioGRID) [PMID 29395067]; ALG13 (BioGRID) [PMID 29395067]; ANKHD1 (BioGRID) [PMID 29395067]; ANKRD17 (BioGRID) [PMID 29395067]; APEX1 (BioGRID) [PMID 28986522]; ASCC1 (BioGRID) [PMID 29395067]; ASCC3 (BioGRID) [PMID 29395067]; ATF1 (BioGRID) [PMID 18632687, 21988832]; ATXN2 (BioGRID) [PMID 29395067]; BAG2 (BioGRID) [PMID 29395067]; BMI1 (IntAct) [PMID 34316702]; C8orf82 (BioGRID) [PMID 32877691]; CAPRIN1 (BioGRID) [PMID 29395067]; CASC3 (BioGRID) [PMID 29395067]; CC2D2A (IntAct/BioGRID) [PMID 26638075]; CCDC138 (BioGRID) [PMID 29395067]; CCDC14 (BioGRID) [PMID 29395067]; CCDC77 (BioGRID) [PMID 29395067]; CCDC9 (BioGRID) [PMID 29395067]; CDC14A (IntAct/BioGRID) [PMID 27880917]; CELF1 (BioGRID) [PMID 29395067]; CEP131 (BioGRID) [PMID 29395067]; CEP192 (BioGRID) [PMID 29395067]; CEP350 (BioGRID) [PMID 29395067].
TDRD3 interacts with CEP72 (BioGRID) [PMID 29395067]; CIAO2A (BioGRID) [PMID 23891004]; CIAO2B (BioGRID) [PMID 23891004]; CIP2A (BioGRID) [PMID 29395067]; CLEC14A (BioGRID) [PMID 23979707]; CNOT1 (BioGRID) [PMID 29395067]; CNOT2 (BioGRID) [PMID 29395067]; CNOT3 (BioGRID) [PMID 29395067]; CNOT7 (BioGRID) [PMID 29395067]; CNOT9 (BioGRID) [PMID 29395067]; CPEB4 (BioGRID) [PMID 29395067]; CSDE1 (BioGRID) [PMID 29395067]; CSPP1 (BioGRID) [PMID 29395067]; CTIF (BioGRID) [PMID 29395067]; DAZL (BioGRID) [PMID 29395067]; DCAF4 (BioGRID) [PMID 37689310]; DCTN1 (IntAct/BioGRID) [PMID 26638075, 34079125]; DDX1 (BioGRID) [PMID 29395067]; DDX28 (BioGRID) [PMID 32877691]; DDX3X (BioGRID) [PMID 18632687, 29395067]; DDX6 (BioGRID) [PMID 29395067]; DHX15 (BioGRID) [PMID 26344197]; DHX30 (BioGRID) [PMID 32877691]; DHX57 (BioGRID) [PMID 29395067]; DHX9 (BioGRID) [PMID 34329467].
TDRD3 interacts with DNAJB1 (BioGRID) [PMID 29395067]; DNAJC7 (BioGRID) [PMID 29395067]; DZIP3 (BioGRID) [PMID 29395067]; E2F4 (BioGRID) [PMID 35253629]; EEF1A1 (BioGRID) [PMID 18632687]; EIF4A1 (BioGRID) [PMID 29395067]; EIF4A2 (BioGRID) [PMID 29395067]; EIF4A3 (BioGRID) [PMID 29395067]; EIF4ENIF1 (BioGRID) [PMID 29395067]; ELAVL1 (BioGRID) [PMID 29395067]; ESR1 (IntAct/BioGRID) [PMID 31527615]; ESR2 (BioGRID) [PMID 29509190]; EWSR1 (BioGRID) [PMID 18632687]; EZR (BioGRID) [PMID 34079125]; FAM120A (BioGRID) [PMID 29395067]; FAM120C (BioGRID) [PMID 29395067]; FAM98A (BioGRID) [PMID 29395067]; FBL (IntAct/BioGRID) [PMID 29568061, 34079125]; FIGNL1 (IntAct/BioGRID) [PMID 26496610]; FLII (BioGRID) [PMID 29395067]; FMR1 (IntAct/BioGRID) [PMID 18632687, 18664458, 24778252, 24981860, 29395067, 31413325]; FUBP3 (IntAct/BioGRID) [PMID 24981860, 29395067]; FUS (BioGRID) [PMID 18632687, 21988832]; FXR1 (IntAct/BioGRID) [PMID 18664458, 24778252, 24981860, 29395067]; FXR2 (BioGRID) [PMID 18664458, 24778252, 29395067].
TDRD3 interacts with G3BP1 (BioGRID) [PMID 29395067]; G3BP2 (BioGRID) [PMID 29395067]; GARRE1 (BioGRID) [PMID 29395067]; GLE1 (BioGRID) [PMID 29395067]; GRSF1 (BioGRID) [PMID 29395067, 32877691]; GSK3A (BioGRID) [PMID 36779422]; GSK3B (BioGRID) [PMID 36779422]; GTPBP1 (BioGRID) [PMID 29395067]; H2BC9 (IntAct/BioGRID) [PMID 30021884]; H3-4 (BioGRID) [PMID 21172665]; HDLBP (BioGRID) [PMID 29395067]; HELZ (BioGRID) [PMID 29395067]; HNF4A (BIND) [PMID 14988562]; HNRNPA1 (BioGRID) [PMID 34079125]; IBTK (BioGRID) [PMID 29395067]; IGF2BP1 (BioGRID) [PMID 29395067]; IGF2BP2 (BioGRID) [PMID 29395067]; KCTD2 (BioGRID) [PMID 24778252]; KIAA0753 (BioGRID) [PMID 29395067]; KIF1B (BioGRID) [PMID 29395067]; KIF1C (IntAct) [PMID 36931259]; LARP4B (BioGRID) [PMID 29395067]; LATS1 (BioGRID) [PMID 34079125]; LCA5 (IntAct/BioGRID) [PMID 26638075]; LSM12 (BioGRID) [PMID 29395067].
TDRD3 interacts with LSM14A (BioGRID) [PMID 29395067]; LSM14B (BioGRID) [PMID 29395067]; LSM4 (BioGRID) [PMID 29395067]; LYZ (IntAct/BioGRID) [PMID 24981860]; MAGOH (BioGRID) [PMID 20930030, 29395067]; MAPRE1 (BioGRID) [PMID 34079125]; MAPRE3 (BioGRID) [PMID 34079125]; MARF1 (BioGRID) [PMID 29395067]; MEX3A (BioGRID) [PMID 29395067]; MEX3B (BioGRID) [PMID 29395067]; MIA3 (BioGRID) [PMID 29395067]; MIB1 (BioGRID) [PMID 31462741]; MKRN2 (BioGRID) [PMID 29395067]; MLF1 (BioGRID) [PMID 29395067]; MOV10 (BioGRID) [PMID 29395067]; MPHOSPH9 (BioGRID) [PMID 29395067]; MTR (BioGRID) [PMID 29395067]; N4BP2 (BioGRID) [PMID 29395067]; NAA40 (BioGRID) [PMID 33916271]; NINL (IntAct/BioGRID) [PMID 26638075]; NPM1 (BioGRID) [PMID 35271311]; NUDCD2 (BioGRID) [PMID 29395067]; NUFIP2 (BioGRID) [PMID 29395067]; OFD1 (BioGRID) [PMID 29395067]; OTUD4 (BioGRID) [PMID 29395067].
TDRD3 interacts with PABPC1 (BioGRID) [PMID 20930030, 29395067]; PAIP1 (BioGRID) [PMID 29395067]; PAIP2 (BioGRID) [PMID 29395067]; PATL1 (BioGRID) [PMID 29395067]; PFN1 (BioGRID) [PMID 34079125]; PIBF1 (BioGRID) [PMID 29395067]; PIK3C2A (BioGRID) [PMID 29395067]; PIP (IntAct/BioGRID) [PMID 24981860]; PLEKHA4 (BioGRID) [PMID 31091453]; POC1A (IntAct/BioGRID) [PMID 26638075]; POC1B (IntAct/BioGRID) [PMID 24981860]; POC5 (BioGRID) [PMID 29395067]; POLR2A (IntAct/DIP/BioGRID) [PMID 23066109, 26700805]; PRMT1 (BioGRID) [PMID 29395067]; PRRC2A (IntAct/BioGRID) [PMID 24981860, 29395067]; PRRC2B (BioGRID) [PMID 29395067]; PRRC2C (BioGRID) [PMID 29395067]; PTMA (IntAct/BioGRID) [PMID 24981860]; PUM1 (BioGRID) [PMID 29395067]; R3HDM1 (BioGRID) [PMID 29395067]; R3HDM2 (BioGRID) [PMID 29395067]; RARA (BioGRID) [PMID 35271311]; RBM47 (BioGRID) [PMID 29395067]; RBM8A (BioGRID) [PMID 20930030, 29395067]; RBMS1 (BioGRID) [PMID 29395067].
TDRD3 interacts with RC3H1 (BioGRID) [PMID 29395067, 30209976]; RC3H2 (BioGRID) [PMID 29395067]; RNF123 (BioGRID) [PMID 29676528]; RNPS1 (IntAct/BioGRID) [PMID 26496610]; RPL28 (BioGRID) [PMID 18632687]; RPS20 (BioGRID) [PMID 34079125]; RPS24 (BioGRID) [PMID 34079125]; RPS6 (BioGRID) [PMID 18632687]; RTCB (BioGRID) [PMID 29395067]; RTRAF (BioGRID) [PMID 29395067]; SAMD4B (BioGRID) [PMID 29395067]; SEC16A (BioGRID) [PMID 29395067]; SECISBP2 (BioGRID) [PMID 29395067]; SERBP1 (BioGRID) [PMID 18632687, 34079125]; SETX (DIP) [PMID 26700805]; SMAP2 (BioGRID) [PMID 29395067]; SMG1 (BioGRID) [PMID 29395067]; SMG5 (BioGRID) [PMID 29395067]; SMG6 (BioGRID) [PMID 29395067]; SMG7 (BioGRID) [PMID 29395067]; SMN1 (DIP) [PMID 26700805]; SMN2 (DIP) [PMID 26700805]; SND1 (BioGRID) [PMID 26344197]; SQSTM1 (BioGRID) [PMID 33545068]; SRSF9 (BioGRID) [PMID 29395067].
TDRD3 interacts with SSX2IP (BioGRID) [PMID 29395067]; ST13 (BioGRID) [PMID 29395067]; STAU1 (BioGRID) [PMID 29395067, 36232890]; STAU2 (BioGRID) [PMID 29395067]; STIP1 (BioGRID) [PMID 29395067]; STK4 (IntAct/BioGRID) [PMID 24981860]; STRAP (BioGRID) [PMID 29395067]; STUB1 (BioGRID) [PMID 29395067]; SYNCRIP (BioGRID) [PMID 29395067]; TBC1D31 (BioGRID) [PMID 29395067]; TDRD7 (BioGRID) [PMID 29395067]; THOC1 (IntAct/BioGRID) [PMID 26496610]; TIA1 (BioGRID) [PMID 29395067]; TJP2 (BioGRID) [PMID 34079125]; TNRC6B (BioGRID) [PMID 29395067]; TOP3A (BioGRID) [PMID 28176834]; TOP3B (IntAct/BioGRID) [PMID 24981860, 26344197, 28101374, 28176834, 29395067, 33961781 and 2 more]; TRIM25 (BioGRID) [PMID 29395067]; TRIM36 (BioGRID) [PMID 34079125]; TRIM56 (BioGRID) [PMID 29395067]; UBAP2L (BioGRID) [PMID 29395067]; UBC (BioGRID) [PMID 31699778, 34329467]; UBQLN1 (BioGRID) [PMID 33277362]; UNK (BioGRID) [PMID 29395067]; UPF1 (BioGRID) [PMID 29395067].
TDRD3 interacts with USP10 (BioGRID) [PMID 29395067]; USP9X (BioGRID) [PMID 28101374]; VPS33B (BioGRID) [PMID 29778605]; WWOX (BioGRID) [PMID 24550385]; XRN1 (BioGRID) [PMID 29395067]; YBX1 (IntAct) [PMID 25497084]; YTHDF1 (BioGRID) [PMID 29395067]; YTHDF2 (BioGRID) [PMID 29395067]; YTHDF3 (BioGRID) [PMID 29395067]; ZC3H7A (BioGRID) [PMID 29395067, 30995489]; ZC3HAV1 (BioGRID) [PMID 29395067]; ZFP36 (BioGRID) [PMID 29395067].
TDRD3 is in a complex with TOP3B (IntAct/CORUM) [PMID 14681455, 29471495].